# absent roof plate

Organism: Mus musculus
Source: Mouse Genome Informatics, Mammalian Phenotype annotations of single-gene genotypes

absence of the single row of specialized glial cells that occupies the dorsal midline of the developing neural tube along the entire anterior-posterior axis; the roof plate serves as a critical embryonic signaling center for the organization of dorsal neuronal cell types, and acts as a barrier preventing axons and cells migrating across the dorsal midline

Genes whose perturbation gives this phenotype (1):
- Pdgfra (platelet derived growth factor receptor, alpha polypeptide): Pdgfra<tm2Sor>/Pdgfra<tm2Sor> PMID:9226440; Pdgfra<tm1Sor>/Pdgfra<tm1Sor> PMID:9226440

Identifier: MP:0000924
Synonyms: absence of roof plate
Parent terms: is a abnormal roof plate morphology
